microRNA set: AC002401.1
Species: Homo sapiens
Database: miEAA, NPInter mature

microRNAs (21):
- hsa-miR-1224-3p
- hsa-miR-129-5p
- hsa-miR-135b-5p
- hsa-miR-141-3p
- hsa-miR-145-3p
- hsa-miR-199a-5p
- hsa-miR-199b-5p
- hsa-miR-200a-5p
- hsa-miR-326
- hsa-miR-328-3p
- hsa-miR-330-3p
- hsa-miR-331-3p
- hsa-miR-338-3p
- hsa-miR-339-5p
- hsa-miR-346
- hsa-miR-4676-3p
- hsa-miR-486-3p
- hsa-miR-5195-3p
- hsa-miR-532-3p
- hsa-miR-670-5p
- hsa-miR-874-3p
